GO term: myosin phosphatase regulator activity
Species: Gallus gallus
Database: Gene Ontology annotations
Description: Binds to and modulates of the activity of myosin phosphatase.
Identifier: GO:0017020
Parent terms: is a protein phosphatase regulator activity
Aspect: molecular function
Evidence codes: IBA biological aspect of ancestor

Genes annotated directly (3):
- PPP1R12A (protein phosphatase 1 regulatory subunit 12A): enables, IBA
- PPP1R12B (protein phosphatase 1 regulatory subunit 12B): enables, IBA
- PPP1R16B (protein phosphatase 1 regulatory subunit 16B): enables, IBA
